Disease: Cor pulmonale
Species: Homo sapiens
Database: Alliance of Genome Resources disease annotations
Description: A congestive heart failure that involves a failure of the right side of the heart and is characterized by an enlargement of the right ventricle of the heart as a response to increased resistance or high blood pressure in the lungs.
Identifier: DOID:8515
Synonyms: cardiopulmonary disease; pulmonary heart disease
Parent terms: is a congestive heart failure
Child terms with annotated genes: chronic pulmonary heart disease (20)
Evidence codes: IDA direct assay; IEP expression pattern

Associated genes (4):
- AGER (advanced glycosylation end-product specific receptor): marker, IEP PMID:21450080
- CX3CL1 (C-X3-C motif chemokine ligand 1): implicated, IDA PMID:20669672
- IL27 (interleukin 27): marker, IEP PMID:27403033
- TNF (tumor necrosis factor): marker, IEP PMID:20669672

Further genes annotated to more specific terms (20):
MFN2, SMAD9, PTGIS, SOX17, VIP, ATP13A3, MIR23A, CAV1, MFN1, RYR1, ID1, FBXO32, KCNK3, CAPNS1, FGFR2, TNFSF4, ADORA2A, PPARG, TRIM63, BMPR2
